Gene list: PMC4471824-mmc4.xlsx-Up-Downregulated Genes-Unnamed 5
Species: Homo sapiens
Database: Enrichr library Rummagene signatures
Study: PMC4471824
Set type: gene sets mined from supplementary tables of open-access papers
Resource: https://rummagene.com/

Labelled up (40):
SYT1, GYPB, GYPE, TNNC2, DPYS, RTN1, CA2, BICC1, PPM1K, TBX5, TNNC1, ALDOB, FBXO2, COL8A1, TMEM54, PAPPA2, CLDN15, ITGA1, CDO1, SLPI, FABP4, CAVIN4, MT2A, FABP7, FBN2,
ALDH1L2, NEFL, GREM1, AHSG, NRCAM, QPCT, EBF1, DLL1, DAPL1, PDGFRA, ABRA, MEX3B, MT1X, GYPA, CDKN2C
